Organism: Homo sapiens
Source: Human Phenotype Ontology gene annotations

Genes with this phenotype in their diseases (2):
- FGFR2 (fibroblast growth factor receptor 2): Cutis gyrata-acanthosis nigricans-craniosynostosis syndrome (ORPHA:1555, very frequent)
- B4GALT7 (beta-1,4-galactosyltransferase 7): B4GALT7-related spondylodysplastic Ehlers-Danlos syndrome (ORPHA:75496, very frequent); Ehlers-Danlos syndrome, spondylodysplastic type, 1 (OMIM:130070)

Phenotype: Palmoplantar cutis gyrata
Cutis gyrata of palms and soles.
Identifier: HP:0007469
Synonyms: Cutis gyrata of palms and soles
Parent terms: is a Abnormal dermatoglyphics; is a Abnormal skin morphology of the palm; is a Abnormality of the plantar skin of foot
